Organism: Mus musculus
Source: miEAA, GO Annotations indirect mature

microRNAs (8):
- mmu-let-7b-5p
- mmu-miR-129-5p
- mmu-miR-129b-5p
- mmu-miR-149-5p
- mmu-miR-324-3p
- mmu-miR-6951-3p
- mmu-miR-7116-3p
- mmu-miR-9-5p

microRNA set: O-fucosylpeptide 3-beta-N-acetylglucosaminyltransferase activity (GO:0033829)
